MAPK3 human kinase ARCHS4 coexpression
Homo sapiens, Enrichr library ARCHS4 Kinases Coexp

Set type: genes whose expression correlates most with the named gene across public RNA-seq samples
Resource: http://amp.pharm.mssm.edu/archs4

Genes (299):
TSKS, SPATA31D4, LMNTD2, CST13P, H1-9P, HCN2, GOLGA6L10, PLPPR2, MBOAT7, DAB2IP, CPLX1, AC130709.1, TBC1D3G, GARIN3, RP5-860F19.8, ZBTB47, ACE, KLF16, ATP13A2, RP11-206L10.2, CHMP4B, MAP7D1, CCDC185, TRIM42, TP53INP2,
CCDC92, SNCB, SDF4, FAIM2, MADD, TMEM184B, CLPTM1, DNAJB2, MAPK8IP3, GSK3A, PIP5K1C, DNAJC4, PACS1, CNTNAP1, TMEM94, C1orf115, BTNL8, OGFR, TESK1, LRCH4, TBC1D28, PRR30, ATP6V0C, TBC1D3F, TBC1D3P1,
HLA-F, DRICH1, HDAC11, KIFC2, ZBTB7B, THRA, AKT1, TNP2, LMF2, SLC9A1, FAM187B, RP11-24M17.5, RP11-486O13.5, NBL1, RP11-404K5.2, PCSK4, ABCA2, C3orf22, SDCBP2, DNAJC5, CCDC188, PTOV1, ADD1, TBATA, SNPH,
SPATA31A1, NCDN, MXD4, ARHGDIA, RNPEPL1, SLC6A7, ZSWIM9, NHERF4, ATN1, KIAA0513, CALCOCO1, GDI1, TRIM17, WDTC1, CAPNS1, EPN1, RP11-274B21.2, TFE3, TMEM259, HOMER2P2, ZER1, SCAF1, RARA, AIFM3, DLG4,
EVI5L, BPIFA3, AP2A1, GNB2, ANXA11, SLC27A4, GTF2IP12, NUCB1, KIF2B, PRKACA, PTPA, PPDPF, REXO1, RP11-384K6.6, SLC66A2, YPEL3, BTNL3, RP11-457D20.2, TNP1, C2orf78, GARIN5B, ZNF865, RP11-266L9.3, MINK1, PPP1R12C,
FBXW5, TBC1D3B, WBP2, PHYHIP, RP11-483E23.2, RUNDC3A, MAP2K2, MAPK8IP1, PSD, SPEM2, GNA11, MISP, SH3GLB2, SPATA31F1, GPR137, CTDSP1, TPRN, CALR3, CSNK1G2, FKBP8, FBRS, RP11-566K19.5, MAPRE3, SPPL2C, CDC42EP5,
CAMKK2, MAP3K11, TSC22D4, SPATA31C2, SH3BP5L, MED25, LMTK3, UBXN6, STMN3, SPEM1, PGAP6, SLC25A23, RNF151, GOLGA6C, ITM2C, PITPNM1, INF2, ZNF646, RP11-798K23.3, CEP170B, PHF2, RP13-254B10.1, BRSK1, DNM2, SPATA31C1,
C20orf141, RAPGEFL1, GIT1, CCDC54, PPP1R9B, MTSS2, NGEF, CHD5, SH2B1, TAOK2, SLC17A7, CARM1, RP11-527L4.9, SPATA31E1, GDPD3, ULK1, DNAJB8, SECTM1, GNAI2, RP11-114H24.2, PHC2, NACC2, NLRP6, PANX2, PRM2,
CDX2, CLSTN3, RAB5C, BTBD2, PCYT2, GTF2IP20, RAB5B, TPPP, NELFB, SPACA4, TMEM250, SBF1, LGALS4, SORBS3, CDIPT, CLSTN1, SEPTIN4, ITPK1, RAB1B, SPATA3, ZFAND3, RERE, TMEM54, AL121578.7, PACS2,
HOMER2P1, USF2, LYNX1, EPS8L3, SLC25A22, PPP1R2C, GARIN1B, GRINA, IQSEC2, TOM1L2, MT-ND3, DGKZ, ANAPC2, ASPNAT, GARIN6, RNF187, RP11-104H15.12, U51561.1, LRP10, RP11-613H2.1, PLEKHM2, MGAT4B, KLC2, GAK, TMEM63B,
TEF, ATXN7L3, TNK2, STK11, SPATA31D1, GARIN4, PRKAR1B, RP11-1379J22.7, SPATA31D5P, DGAT1, GOLGA6D, CEND1, GRIN1, ADAP1, FLOT1, HPCA, ENTPD8, SPATA31D3, CIC, SRRM5, ABR, CENPB, TTLL8, LGI3, PRKCZ,
CLTB, TXNDC2, ZMYND15, TLE5, ZMIZ2, LMTK1, AOC1, MLLT1, PHF1, RP11-848G14.5, PHGR1, CTDNEP1, IQSEC1, EFHD2, C16orf78, SEPTIN5, KIAA2013, DUSP21, FAM157A, FNDC8, RAB11B, CABS1, PACSIN1, CALM3
